# response to copper ion

Organism: Macaca mulatta
Source: Gene Ontology annotations
Aspect: biological process
Evidence codes: IEA electronic annotation; ISS sequence or structural similarity

Any process that results in a change in state or activity of a cell or an organism (in terms of movement, secretion, enzyme production, gene expression, etc.) as a result of a copper ion stimulus.

Genes annotated directly (4):
- LOXL2 (lysyl oxidase like 2): involved in, IEA
- IL1A (interleukin 1 alpha): involved in, IEA; ISS
- ATP7B (ATPase copper transporting beta): involved in, IEA
- ATP7A (ATPase copper transporting alpha): involved in, IEA

Further genes annotated to more specific terms (19):
- A0A5F8A118
- A0A5F8A269
- AQP2 (aquaporin 2)
- HSF1 (heat shock transcription factor 1)
- LOC708874 (metallothionein 1 -like)
- LOC709273 (metallothionein 1A-like)
- LOC709451 (metallothionein 1-like)
- LOC709619 (metallothionein 1-like)
- LOC709712 (metallothionein 1H-like)
- MT1E (metallothionein 1E)
- MT1F
- MT1X (metallothionein 1X)
- MT2A (metallothionein 2A)
- MT3 (metallothionein 3)
- MT4 (metallothionein 4)
- PARK7 (Parkinsonism associated deglycase)
- PRND (prion like protein doppel)
- PRNP (prion protein)
- SNCA (synuclein alpha)

Identifier: GO:0046688
Synonyms: response to copper
Parent terms: is a response to metal ion
Child terms with annotated genes: cellular response to copper ion (19); stress response to copper ion (15)
